Organism: Drosophila melanogaster
Source: FlyEnrichr library GO Biological Process GeneRIF
Set type: genes linked to the term through PubMed papers that mention both

Genes (14):
- beta-Spec (beta Spectrin)
- mib1 (mind bomb 1)
- Liprin-alpha (Liprin-alpha)
- RhoGAP100F (Rho GTPase activating protein at 100F)
- tws (twins)
- alpha-Spec (alpha Spectrin)
- Chc (Clathrin heavy chain)
- jar (jaguar)
- BicD (Bicaudal D)
- Csp (Cysteine string protein)
- Dap160 (Dynamin associated protein 160)
- Hip14 (Huntingtin-interacting protein 14)
- twf (twinfilin)
- Syt1 (Synaptotagmin 1)

Gene list: synaptic vesicle localization (GO:0097479)
